Organism: Homo sapiens
Source: Enrichr library PheWeb 2019
Set type: genes mapped to variants associated with a trait
Resource: http://pheweb.sph.umich.edu/

Genes (34):
RNASE4, PMFBP1, MSR1, MTUS1, ADCY9, OR4N2, MGLL, TBC1D5, FABP1, NUAK1, AGTPBP1, KIF26B, PLD5, PCP4L1, CTDSPL, SEMA5B, SALL4, CLIC6, ROR1, AJAP1, SDK1, TXN, RNF141, SOX6, TSKU,
ITGA8, POM121L12, KCNH7, CDIN1, CHRNB3, CHSY3, SPRED2, PHEX, DOCK1

Gene set: Other and unspecified disorders of back
